Multiple ductal cell, Pancreatic duct
Mus musculus, CellMarker 2.0

Papers: Single-cell transcriptome analysis defines heterogeneity of the murine pancreatic ductal tree. eLife 2021 (PMID 34009124)
Tissue: Pancreatic duct
Condition: normal

Marker genes (5):
- Cftr (CF transmembrane conductance regulator): experiment (PMID 34009124)
- Kcne3 (potassium voltage-gated channel, Isk-related subfamily, gene 3): experiment (PMID 34009124)
- Krt7 (keratin 7): experiment (PMID 34009124)
- Mmd2 (monocyte to macrophage differentiation-associated 2): experiment (PMID 34009124)
- Sparc (secreted acidic cysteine rich glycoprotein): experiment (PMID 34009124)
